Organism: Danio rerio
Source: Alliance of Genome Resources curated wild-type expression
Aspect: zebrafish anatomy

Genes expressed here (5):
- rprmb (reprimo, TP53 dependent G2 arrest mediator candidate b): (Larval:Protruding-mouth, RNA in situ) PMID:28562620; (Hatching:Long-pec, RNA in situ) PMID:28562620
- rprma (reprimo, TP53 dependent G2 arrest mediator candidate a): (Hatching:Long-pec, RNA in situ) PMID:28562620; (Larval:Protruding-mouth, RNA in situ) PMID:28562620
- sulf1 (sulfatase 1): (Hatching:Long-pec, RNA in situ) PMID:23959107
- rprml (reprimo-like): (Larval:Protruding-mouth, RNA in situ) PMID:28562620
- foxl2a (forkhead box L2a): (Larval:Protruding-mouth, RNA in situ) PMID:36341978

Structure: mesencephalic vein
Paired veins that sprout from the dorsal midline junction and dive ventrally.  The mesencephalic veins are fed by the mesencephalic arteries,  after 2.5 dpf, and drain into the dorsal longitudinal vessel after 5dpf.
Identifier: ZFA:0005092
Synonyms: MsV
Parent terms: is a vein
